Organism: Canis lupus familiaris
Source: Gene Ontology annotations
Aspect: molecular function
Evidence codes: IEA electronic annotation

Genes annotated directly (1):
- SLC38A3 (solute carrier family 38 member 3): enables, IEA

GO term: L-histidine, sodium:proton antiporter activity
Enables the transfer of a solute or solutes from one side of a membrane to the other according to the reaction: H+(in) + L-histidine(out) + Na+(out) = H+(out) + L-histidine(in) + Na+(in).
Identifier: GO:0140832
Parent terms: is a L-histidine transmembrane transporter activity; is a sodium:proton antiporter activity; is a azole:proton antiporter activity; is a amino acid:monoatomic cation antiporter activity
